Organism: Homo sapiens
Source: ChEA3 tissue library, lung
Content: genes co-expressed with the factor in samples of this tissue

Co-expressed genes (300):
ZIC2, FERD3L, BARHL1, KIF5C, IGLVIVOR22-1, AC092159.1, SLC17A6, UNC5A, INSM1, ELAVL2, NHLH2, KCNQ2, DCX, GNG3, OR10R3P, STMN4, VWA5B2, CPLX1, CBLN1, TRIM9, GK2, QSOX2, UNC13A, OR10R2, EPHA8,
CHD5, ADAM22, B4GALNT1, DDX11, SNAP91, MTCL3, TMEM151B, PAICS, DDN, SINHCAF, PPAT, NETO1, GGACT, QRFPR, CDK5R1, MEP1B, SNAP25, PRIMA1, RIPPLY2, HOXD11, NCAPG2, TIMELESS, SRRM3, XPO5, CTPS1,
LRPPRC, NALF2, TRAP1, SLC25A13, KCNK16, COCH, TICRR, GATA4, NECAB2, TBX20, HOXA10, SCML2, MSH2, ADRA2C, ASPNAT, CELSR3, UBE2T, CACNA1B, TWNK, FANCA, KIF5A, RP11-22B23.1, PUS7, IGFBPL1, TUB,
EXO1, RFC5, CHRNA5, EFTUD2, MSH6, GREB1L, PPP2R2C, KIF1A, HJURP, PHKA1, HOXD3, TRIM37, LHX8, MELK, POLR1A, GPRIN1, TTC9B, NOP2, CAD, DHX37, ORC1, TMEM74, POLA1, POLE, EZH2,
POLR1B, CIP2A, TMEM184A, CNTNAP2, CDCA2, UTP14A, CKM, MYBBP1A, PRDM13, MYO19, DDX21, DDX31, MCIDAS, SNCB, SCAMP5, ERCC6L, PUS1, FAM43B, SART3, PGAM5, RIC8B, TTBK1, ANKRD63, DDC, DNMT3B,
DARS2, FOXO1B, FOXL2, TFAP2A, NUP205, HOXA11, GLDC, NOL4, MCM10, WDR62, SCARB1, PRPH, BUB1, NCAPD3, INCENP, RFC3, LRP8, DDX46, MRM1, SNRPA, RAD54B, ISL2, NEIL3, DLX3, SRPK1,
MAP1B, SLC5A6, KLHL23, TEDC2, SUPT16H, IGF2BP1, HNRNPAB, C1QBP, KRTAP5-1, RAD51AP1, CARMIL3, INA, EBF3, NUCLEOLIN, LHX2, FANCG, FOXD2, EPOP, TMPO, CABP7, CNGB3, NCAPH, URB2, FAM81A, KIFC1,
UBA2, MYC, NOLC1, PDSS1, URI1, DPY19L2, UBE2S, GBX2, ATP1A3, ANKRD13B, LBX1, ARHGAP11A, WDR4, FANCI, PPAN, TROAP, SACK1D, ATP2A2, MRPS27, MCM3, CDC45, BRSK2, NLE1, CDCA8, INS,
CDC6, STX1A, KPNA2, TPX2, ADD2, DLGAP5, SLC7A1, WDR3, CDCA3, BLM, CCT4, PFKP, LPGAT1, WT1, APLP1, CLUH, LDHB, MCM4, JADE3, MNX1, RRP1B, HAUS6, HCN2, RAD54L, CCDC137,
LARP4, IMMT, C2CD4C, CLN6, WDHD1, HOXD9, CNNM1, HSPA9, GABRB3, C5orf34, GPHN, TFB2M, GFM2, PDCD11, DTL, MTHFD1, CCDC188, VAX2, ALYREF, PTGES3, SLC16A1, GART, WDR35, FBXO41, ARHGEF4,
DNAJC11, CEP85, MGAT5B, SPAG5, CLSPN, DEPDC1B, LIG1, UCK2, AKR1B10, DBF4B, ECT2, HOXA9, SRXN1, SCG3, PLK1, RGS8, REXO4, FAM131C, UNG, RRM2, PKMYT1, SP7, DHX33, SLC8A2, TRIM28,
KCNG3, INTS7, GFM1, MTCL1, TYMS, RPRD1A, POLD1, DEPDC1, RP5-862P8.2, POLR2D, AFG3L2, NUP155, CKS1B, NEUROD6, DNAJC6, PGD, DBF4, H2AC3P, POLQ, PRKDC, AURKB, CSTF3, NAT10, PRC1, SMARCD1

Transcription factor: ZIC5 (Zic family zinc finger 5)
